Set: Anisocyte Measurement
Species: Homo sapiens
Database: Harmonizome dataset DisGeNET Gene-Phenotype Associations
Link: https://www.disgenet.org/browser/0/1/0/C2698117
Set type: phenotype
Association: gene-phenotype associations curated from genetic association studies
Measurement: genetic association by data aggregation from genome-wide association and other genetic association studies

Genes (15):
- ACTN1 (actinin alpha 1)
- CASK (calcium/calmodulin dependent serine protein kinase)
- CDAN1 (codanin 1)
- CDIN1 (CDAN1 interacting nuclease 1)
- G6PD (glucose-6-phosphate dehydrogenase)
- GATA1 (GATA binding protein 1)
- GLRX5 (glutaredoxin 5)
- KIF23 (kinesin family member 23)
- NHLRC2 (NHL repeat containing 2)
- PKLR (pyruvate kinase L/R)
- RHAG (Rh associated glycoprotein)
- RPS14 (ribosomal protein S14)
- TMPRSS6 (transmembrane serine protease 6)
- TRNT1 (tRNA nucleotidyl transferase 1)
- UMPS (uridine monophosphate synthetase)
